GO term: phosphotransferase activity, for other substituted phosphate groups
Species: Aspergillus nidulans FGSC A4
Database: Gene Ontology annotations
Description: Catalysis of the transfer of a substituted phosphate group, other than diphosphate or nucleotidyl residues, from one compound (donor) to a another (acceptor).
Identifier: GO:0016780
Parent terms: is a transferase activity, transferring phosphorus-containing groups
Child terms with annotated genes: UDP-N-acetylglucosamine-dolichyl-phosphate N-acetylglucosaminephosphotransferase activity (1); holo-[acyl-carrier-protein] synthase activity (6); CDP-alcohol phosphatidyltransferase activity (4); phosphatidyltransferase activity (2); mannose-ethanolamine phosphotransferase activity (3)
Aspect: molecular function
Evidence codes: IEA electronic annotation

Genes annotated directly: enables, IEA (5):
ANIA_00913, ANIA_04778, ANIA_05888, ANIA_06580, ANIA_10701

Further genes annotated to more specific terms (11):
ANIA_02261 ANIA_06140 ANIA_06589 ANIA_07043 ANIA_07880 ANIA_09407 ANIA_10699 las21 mcd4 pkiB stcJ
